Organism: Homo sapiens
Source: Harmonizome dataset DisGeNET Gene-Disease Associations
Set type: disease
Association: gene-disease associations curated from genetic association studies
Measurement: genetic association by data aggregation from genome-wide association and other genetic association studies

Genes (71):
- ACTB (actin beta)
- AZIN2 (antizyme inhibitor 2)
- BAG1 (BAG cochaperone 1)
- BCL2 (BCL2 apoptosis regulator)
- CA12 (carbonic anhydrase 12)
- CADM1 (cell adhesion molecule 1)
- CCN4 (cellular communication network factor 4)
- CCNA1 (cyclin A1)
- CCR2 (C-C motif chemokine receptor 2)
- CD82 (CD82 molecule)
- CD83 (CD83 molecule)
- CDKN2A (cyclin dependent kinase inhibitor 2A)
- CEBPZ (CCAAT enhancer binding protein zeta)
- CFLAR (CASP8 and FADD like apoptosis regulator)
- CLU (clusterin)
- CYP1A1 (cytochrome P450 family 1 subfamily A member 1)
- DNMT3B (DNA methyltransferase 3 beta)
- EGFR (epidermal growth factor receptor)
- ERBB2 (erb-b2 receptor tyrosine kinase 2)
- ERBB4 (erb-b2 receptor tyrosine kinase 4)
- ESR1 (estrogen receptor 1)
- ESRRA (estrogen related receptor alpha)
- F2RL1 (F2R like trypsin receptor 1)
- FANCF (FA complementation group F)
- GADL1 (GAD like acidic amino acid decarboxylase 1)
- GNAO1 (G protein subunit alpha o1)
- GSTP1 (glutathione S-transferase pi 1)
- HIF1A (hypoxia inducible factor 1 subunit alpha)
- HLA-B (major histocompatibility complex, class I, B)
- HLA-C (major histocompatibility complex, class I, C)
- HLA-DQA1 (major histocompatibility complex, class II, DQ alpha 1)
- HLA-DQB1 (major histocompatibility complex, class II, DQ beta 1)
- HLA-DQB2 (major histocompatibility complex, class II, DQ beta 2)
- HLA-DRB1 (major histocompatibility complex, class II, DR beta 1)
- HLA-G (major histocompatibility complex, class I, G)
- HP (haptoglobin)
- HPSE (heparanase)
- HS3ST2 (heparan sulfate-glucosamine 3-sulfotransferase 2)
- IL10 (interleukin 10)
- LYPD4 (LY6/PLAUR domain containing 4)
- MIA2 (MIA SH3 domain ER export factor 2)
- MMP1 (matrix metallopeptidase 1)
- MPO (myeloperoxidase)
- MTHFR (methylenetetrahydrofolate reductase)
- MYC (MYC proto-oncogene, bHLH transcription factor)
- NES (nestin)
- NSD2 (nuclear receptor binding SET domain protein 2)
- PARP1 (poly(ADP-ribose) polymerase 1)
- PAX1 (paired box 1)
- PCDH10 (protocadherin 10)
- PDXP (pyridoxal phosphatase)
- PEG3 (paternally expressed 3)
- PIK3CA (phosphatidylinositol-4,5-bisphosphate 3-kinase catalytic subunit alpha)
- POTEF (POTE ankyrin domain family member F)
- POU5F1 (POU class 5 homeobox 1)
- PROM1 (prominin 1)
- PTPRR (protein tyrosine phosphatase receptor type R)
- PYCARD (PYD and CARD domain containing)
- RASSF1 (Ras association domain family member 1)
- SEC14L2 (SEC14 like lipid binding 2)
- SLC2A1 (solute carrier family 2 member 1)
- STS (steroid sulfatase)
- TGFB1 (transforming growth factor beta 1)
- THBS1 (thrombospondin 1)
- THBS2 (thrombospondin 2)
- TNF (tumor necrosis factor)
- TP53 (tumor protein p53)
- TRAF6 (TNF receptor associated factor 6)
- VEGFA (vascular endothelial growth factor A)
- VEGFC (vascular endothelial growth factor C)
- YAP1 (Yes1 associated transcriptional regulator)

Gene list: Infiltrating Cervical Carcinoma
Link: https://www.disgenet.org/browser/0/1/0/C1334177
